Organism: Homo sapiens
Source: Enrichr library Virus-Host PPI P-HIPSTer 2020
Set type: human proteins that interact, or are predicted to interact, with a virus or viral protein
Resource: http://phipster.org/

Genes (19):
COPB1, ATM, HSPA8, TERF1, RAD23B, HSPA4, RBL2, RB1, STAT1, RBL1, BAG3, TERF2, ESR1, EP300, PPP2R1A, GRB2, UBC, APP, PPP2R1B

Gene set: BK polyomavirus small t antigen
